Organism: Homo sapiens
Source: Enrichr library Cancer Cell Line Encyclopedia
Set type: genes highly expressed in a cancer cell line relative to other lines
Resource: https://portals.broadinstitute.org/ccle/home

Genes (176):
CDK8, ELANE, NIPSNAP3B, USPL1, NT5C1A, NXF3, ALPK3, HOXA11, RASA3, AZU1, DPEP3, SLC26A8, SGCG, ITGB2, SIRPB1, ARL8B, FIGN, NRG4, ITGA7, SPATA9, RGS18, ZNF41, POLR1D, TPP2, KCNAB2,
MMRN1, NKG7, LPL, ZNF37A, MS4A7, IL12RB2, ST3GAL3, GZMH, PECAM1, CTSG, DDO, IRAK3, TNFSF13B, LYZ, NLRP3, C3orf80, LOC100507322, HOXA6, SLC22A16, SLC7A1, STAR, MYCBP2, MYO1F, GSX1, PIWIL4,
CD93, CST7, TDRD9, LOC283663, CCL23, PPP1R27, C1orf162, UBAC2, CYBB, HAPLN4, PLEK, P2RY1, ITGAL, PTGDS, NLRP12, COL23A1, PLPPR3, SLC19A1, AK2, CA5BP1, LOC390940, MS4A3, KCNN2, ABCB4, FUT7,
LST1, GAPT, GPR132, RUNX2, CSF3R, CYP1B1-AS1, TYROBP, CD1D, LOC100505686, SIGLEC7, GFI1, CD300LF, OPALIN, TRPM2, P2RX7, S100A8, UPB1, RRN3P2, TAGAP, ZNF521, ZNF662, SUCNR1, CLEC5A, PDE6G, TSPOAP1,
RNASE3, LOC100506882, ATP8B4, NMUR1, LYST, ADAT2, HLX, UNC5C, CACNA2D4, HAL, PROK2, TBXAS1, PAN3, PBX3, PKD2L2, TFAP2E, TUBGCP3, PRL, CARD9, WDR49, LAIR1, RPA4, TLR2, SHISAL2A, RNASE2CP,
ATP8A2, MAFG, PLCXD2, PAN3-AS1, RNASE2, VIT, MAPK14, MNDA, DENND1A, RNASE6, CAT, FLT3, KCNE5, ASXL2, HRC, CIDEB, PLCB2, CD14, PARVG, HIP1, LTB4R, ALOX5AP, CDC14A, GPR183, PRPH2,
MEFV, LPO, MYO1G, TNF, SEC63, MS4A14, LOC100506288, CDHR1, ARMH1, RNF6, LOC284561, SLC22A15, LOC151174, TPSAB1, MCEMP1, IL17RA, SPI1, KCNE1, CEBPA, S100A12, FCAR, GPR84, SPNS3, FCER1G, EMILIN2,
H3-4

Set: MONOMAC6 HAEMATOPOIETIC AND LYMPHOID TISSUE
